Organism: Homo sapiens
Source: Harmonizome dataset InterPro Predicted Protein Domain Annotations
Set type: protein domain
Association: protein-protein domain associations by sequence similarity to domain signatures
Measurement: association by computational motif search

Genes (18):
- CD40LG (CD40 ligand)
- CD70 (CD70 molecule)
- EDA (ectodysplasin A)
- FASLG (Fas ligand)
- LTA (lymphotoxin alpha)
- LTB (lymphotoxin beta)
- TNF (tumor necrosis factor)
- TNFSF10 (TNF superfamily member 10)
- TNFSF11 (TNF superfamily member 11)
- TNFSF12-TNFSF13 (TNFSF12-TNFSF13 readthrough)
- TNFSF13 (TNF superfamily member 13)
- TNFSF13B (TNF superfamily member 13b)
- TNFSF14 (TNF superfamily member 14)
- TNFSF15 (TNF superfamily member 15)
- TNFSF18 (TNF superfamily member 18)
- TNFSF4 (TNF superfamily member 4)
- TNFSF8 (TNF superfamily member 8)
- TNFSF9 (TNF superfamily member 9)

Gene set: Tumour necrosis factor domain
Link: https://www.ebi.ac.uk/interpro/entry/IPR006052
